asymmetric stem cell division (GO:0098722)
Drosophila melanogaster, FlyEnrichr library GO Biological Process 2018

Set type: genes annotated to a Gene Ontology biological process

Genes (33):
ana2, aPKC, baz, Cdk1, Cep135, CG43324, clu, cnn, CycA, eas, esg, flfl, Galphai, Gbeta13F, Ggamma1, insc, jar, l(2)gl, Lkb1, loco, mira, mts, mud, numb, par-6,
pins, pon, pros, Sara, sna, stau, wake, wor
